BNC1 (Homo sapiens): relations recorded in MSigDB transcription factor motif sets

BNC1 has its expression controlled by NF1; PAX2; STAT3.